Factor: TAL1 (TAL bHLH transcription factor 1, erythroid differentiation factor)
Organism: Homo sapiens
Source: ChIP-Atlas target genes
Method: ChIP-seq peaks within 1 kb of the transcription start site, averaged over public experiments; at most 1,000 genes are listed

Genes ranked by mean peak score (1000):
LYL1, SDE2, C21orf58, BNIP3L, MARCHF2, NFE2, PPOX, SLFN14, TAL1, MAN2A2, RIPOR3, SACK1A, MOB1B, FKBP8, DNAJB2, HERC1, IL1R1, HEMGN, C3orf86P, BTNL10P, GP1BB, HMBS, TFR2, BLVRB, PRR5,
S100Z, ST6GAL1, GYPB, ANK1, ATG4D, ZSCAN31, RFX1, TCP11L2, GYPE, GYPA, MAP1LC3B2, KIAA1586, ZNF451, CHCHD2, SPECC1, TMBIM1, TMPPE, GLB1, TMCC2, CAT, SLC14A1, VILL, UROD, AQP8, POLM,
RUNX1T1, CCRL2, CASS4, NOS3, LBR, PI16, YWHAH-AS1, KEL, GRAP2, SPMIP8, HDAC6, WRN, TMEM64, CD59, DMTN, CA1, TMCC1, MST1, PTMS, GUK1, RHBDD1, PITHD1, ASIC4, ERMAP, RAB3IL1,
TMEM9, OR52A1, ABCC5, RHOT1, CAB39, KLF1, HLTF, ABCB6, SLC39A3, TMEM87B, KMT5A, USP15, USP6NL, EHBP1L1, SLC25A37, TIMM10, EPB42, CPQ, SPINK4, GP6, NCOA4, RHCE, CBFA2T3, CMIP, MBNL1,
SPN, PKM, USP9X, DAAM1, HTRA2, ELOVL1, HHEX, PCCB, FOXO3, DDIT4, PRXL2B, DHX9, MYO1C, ART4, CHPT1, STEAP3, ICAM2, UBASH3A, GCSAML, SPI1, RHAG, HNMT, PTGS1, ATP2C1, SPTB,
PLSCR2, HMX3, RFT1, SAMD4A, SH2B3, CNKSR3, AMPD3, AP1M1, SYNRG, TLE2, FAM178B, ANPEP, STAU2, YJU2, HK1, STOM, GPR146, IL40, EZR, SEC14L4, CRKL, RABEP2, CDC27, PRPSAP1, ABCF3,
APOBEC3C, SLC1A5, SGIP1, GPHRA, TRIM10, CARHSP1, RHD, SLC45A4, APOC1, H2AZ2, TPRG1L, MYL12A, RELL1, COX7A2L, SPDYC, TRIM6-TRIM34, TRIM6, MTRNR2L2, CD36, MTRNR2L8, ACKR1, SLC38A8, CYB5R3, ABCA7, APEH,
RILP, SLC18B1, GPHRB, ADD1, FNBP1L, RUSF1, KRTCAP3, PCIF1, KYAT1, TMC6, TNFRSF19, ODAD1, AHSP, CEP68, ALDH1A2, TBX19, IQGAP2, CRYAB, MAST4, MORC3, FCER2, MRGPRE, TXNRD2, STOML1, THG1L,
IDNK, HHIP, SDSL, POLR3B, OR2AT4, NPAT, ATM, PPP2R2A, UBXN8, TNFAIP8, FTH1, ENKUR, LATS1, PKHD1L1, DIS3L, NFKBIZ, ELAC2, FBH1, EXPH5, SLC30A6, HEPH, ALDH3B1, DHRS12, CPXM1, NR2F1,
MS4A6A, DHRS9, PPP1R16B, CAST, PLVAP, TMCC3, NDFIP1, PLAAT5, SMARCA5, SUV39H1, BROX, AIDA, ABCG2, RASSF4, TMEM86B, OSBP2, ST7, MBTPS1, POFUT1, PLAGL2, GSE1, USP12, SFRP5, EDEM2, ANKRD61,
TMEM131L, SNCA, IGF1, ITGA2B, LARP4, PKLR, SEC22C, DOK3, CHRNA5, SLC37A4, DUXB, FAM162B, CD33, C2orf66, MRM1, GAB3, ISG20, THRAP3, MYO18A, KCNRG, TMEM248, CENPF, CR1L, PIGQ, CEP85L,
KCNMB3, ATG16L2, ACBD4, CCR4, MRPL34, SACK1F, PTK2, SS18L2, GDF2, CMAS, VOPP1, DAB2, KMT2A, SLC6A8, AIG1, WNK4, TMEM59, TTPAL, SQSTM1, CS, CALR, CLIC2, TREML2, ITM2A, FIS1,
OBSL1, INHA, RELT, CECR2, UBTD2, PCGF5, RNF145, RNF220, AIRIM, NFE2L2, GSTO1, TFIP11, NCOA7, GCK, CHI3L2, TCFL5, SHANK3, FYN, CLIP2, AK7, ZBTB7A, ARCN1, TRPM1, SPHK1, SYNGR1,
TNFRSF1B, RBIS, IFITM10, PLAAT3, HINT2, ATP5IF1, FURIN, SYCN, ACOT7, KLHDC8B, PNN, MSH3, SERINC2, SPTA1, SFXN5, TIGAR, RBBP6, BLCAP, HYI, SPDEF, ELMO1, DNAJA4, TMC8, NDEL1, ADAMTS3,
SAP130, SHBG, ITGA4, TRIM16L, NT5C3A, GEMIN8, ABCB8, ZNF202, EML1, HEPACAM2, R3HDM2, SLC39A8, POU3F2, CCM2, TSPO2, IFRD2, CPOX, KLHL6, COXFA4, EPSTI1, H6PD, PIK3R1, TTC39A, CALM2, ELOVL6,
SAT2, CAPN1, LOC388282, MEF2C, ACHE, GATA1, ZNF510, SLC18A2, UTP25, SH2D3C, ING5, ARSG, ATP1B2, NCOR1, SLC25A21, MLC1, CLDN14, PDLIM7, ZNF850, CYB561, SLC22A13, LCOR, KRT77, IDH2, CHM,
EED, TRIM33, TTL, ELF1, IBA57, EDN1, LPXN, MAPK14, ATP8B2, RPLP1, STX7, PHKB, ITFG1, GAR1, ANXA2R, STAU1, EXOC3L4, CRLF3, EPHX1, SREBF1, PROCA1, EEF1A1, GSN, F2RL3, COL9A1,
TRAF5, ARL4D, SH3TC2, AXL, MYLK4, HECTD1, PRSS16, IQSEC3, UBR1, SLC2A14, ABRACL, SVIP, MAPKAPK3, LYZL6, ATP2A3, TMEM63C, CISH, PRXL2A, ZNF407, ATP6V0A1, CBFB, STK17A, RAB18, DCAF7, ANKDD1B,
RFPL2, HJURP, CIMAP1B, CILP, EPDR1, PKIA, ST8SIA1, UNC13D, TNFAIP3, LCN2, RGPD2, RGPD1, UBFD1, EARS2, SIRT4, HDHD2, H4C4, ICAM4, PKIG, TTC32, LST1, FERMT3, SEC62, CFLAR, BTG2,
ESPL1, FBL, STON2, GFOD1, RAB8A, DDX5, CXXC5, METTL23, OSM, LGR6, UBE2H, GRB10, CAPN14, TRPM7, OR51T1, H4C9, SPATA2, AQP10, GNA12, WDR74, CACNA2D4, CHCHD3, SLC35E2A, ARMC8, SLC35E2B,
CELF2, NNMT, SKAP2, P2RX1, DUSP21, CPA3, C7, ARHGAP4, KDM4C, IQUB, STXBP6, SIGLECL1, DLC1, MACIR, PALB2, ZNF93, RABGAP1L, EDNRB, ZNF652, MAP3K7CL, AMPD2, TMEM181, FKBP1A, C5orf24, CCDC43,
NSFL1C, STMP1, PTPRA, H4C8, PAXBP1, GSTA4, SLC31A1, SMARCA2, ERG, CASP8AP2, GALNTL6, CLCN3, PMVK, FIGNL2, PNMT, STYK1, ARRDC4, MYBPHL, RPS6KA1, LRP10, PKDCC, TMEM204, ZNF516, LMBR1, SLC66A1,
AKR7A2, LIMS1, TMPRSS11F, POLDIP3, PTPN4, SERPINB1, RPRD2, CD47, F11R, BRD2, ST18, PRDM11, TGFB2, CTNNA2, FOXP1, SLC6A9, PACSIN2, NARF, NRL, ZNF385A, PROCR, UCKL1, RAVER1, LDLRAD4, SEPTIN9,
ALG1L2, FRK, TNFSF12-TNFSF13, TNFSF12, PPFIBP2, TACC1, ZNF165, DKC1, YWHAG, ATG4C, COPS7A, RAPGEF2, NUDT9, ASPSCR1, SFI1, KNL1, MYO18B, POLG, TMCO2, H3C11, WNT3, ADISSP, MS4A3, PIGV, NOCT,
DTHD1, LFNG, MRGPRX2, PCK2, AGO1, KLHL20, AMFR, CCDC90B, PIK3C2B, KAZALD1, SLC26A8, MMRN1, MIB2, F8, CELF3, IRAK3, RNF121, LOC100133315, TRAF3IP2, STXBP5, FLVCR2, IL17RE, FNBP1, STRN3, AP4S1,
SCFD2, SPMAP2L, LSM11, SSH2, YTHDC1, RAB30, PGC, SLC4A1, RAB11A, CBLB, CIMIP4, TBC1D14, NDUFS7, SSH1, ARID5A, DUSP2, CHD1, DNAJC1, WASF2, SERPINB6, GGT7, GMFG, DYSF, AHCTF1, PRSS2,
VWA5B2, ZMAT3, SH3BGRL, KLF6, UBE2D3, SCIN, HLCS, FUS, MYO5C, DDX59, PPM1A, SOD3, ELAVL2, ORAI3, FAM53C, CDC25C, RNF125, HPS4, LRRC63, KDM3A, ATXN7, BCAT1, TFDP2, UBXN6, CLN8,
MKRN3, SCPEP1, CHID1, SPRR2F, FXYD2, TRIM28, MVB12A, MYLIP, SDHAF4, FANCD2, PHYHD1, HDDC3, CSRNP1, EOLA1, MPG, MXD3, TNNT2, NBEAL2, DLG2, SNX21, SLC17A2, MAT2A, ALG10, TCAF2, PRDX1,
AFG2A, NUDT6, ALG10B, TEX2, NDUFV1, CTHRC1, S100A4, TMEM186, PMM2, DPYD, NOSTRIN, FCER1A, CALM1, GDF3, ADGRG1, MOK, MTRFR, NCR1, H4C15, H4C14, NT5C2, HPS6, POR, RLIG1, NET1,
ARHGAP25, INTS5, FKBP5, SRSF7, PRKAA1, SH3TC1, ATF3, RESF1, RGS3, VGLL4, CORO1C, UBE2L3, MRTFA, RPS6KA2, TRAF3IP3, FASTKD1, MYCT1, C1QTNF6, TOB1, EGR2, NFYC, TIPE1, IRF9, YRDC, C1orf122,
DMBX1, DGKD, PIKFYVE, CXCL8, TRIB1, MX2, PRDM10, SPATS1, UBE2V2, CUX1, CPVL, TXNDC2, RUMY1, NFX1, HDDC2, PARK7, PPCDC, MTAP, TCF4, SRSF10, MUL1, TUT1, SYF2, PICALM, ALKBH7,
ZBTB25, URM1, TNXB, PDE1A, ADARB1, DIABLO, PPIH, ELK3, SHISA5, RPL6, RNF19B, CREB3L2, IGLL1, KCNH2, BZW2, GET4, APOBEC3G, LEPROT, LEPR, LAX1, IFT27, VPS37A, CNOT7, SNX22, APOBEC3F,
NT5DC2, CTR9, MICOS10-NBL1, MICOS10, GPR108, PGK1, APOBEC3D, SPMIP6, BST2, ZNFX1, H4C5, ACP5, UXS1, PC, CMTM6, NAV3, IQCB1, EAF2, H4C12, CLDN2, SPATA1, GNG5, ARHGDIB, IL7, FAM3C,
DMXL2, NR0B2, VARS2, UFL1, IL9R, FBXO11, MICU2, PPT2, RAB37, IL18RAP, LRRC37B, HYAL2, RPS19, CD46, ZBED8, TFAP4, DENND2B, TIMM22, NXF1, RTL10, GNB1L, HHAT, INPP5B, RGS2, DSTN,
WBP1L, ZFP69B, RETNLB, H3-3B, SYBU, FCGRT, RD3, FGFR1, THAP1, TCF7, UHRF2, H3C15, H3C14, GTPBP1, CHN2, SGK1, SLC30A1, CLDN7, TPRKB, DDX1, PRR19, PAFAH1B3, PSMC3IP, TMEM123, TLR9,
ZNF821, MTUS1, ZNF521, MGST2, CCDC91, EPM2A, ERLIN2, EIF4G2, FBXO7, PITPNB, SPNS3, MSL2, RNF10, SMG6, MFAP4, DNMT1, UROS, BCCIP, PARN, LRPPRC, SRSF6, PSIP1, GJD4, CTNNB1, DNAJC25-GNG10,
DNAJC25, HUS1, ANXA2, ZNF688, SLF2, GNB3, ADM, KBTBD2, NRP1, CCDC196, FAM124B, PNO1, SPAG17, ANKRD13C, CRYBB2, MARCHF7, RUMY2, SOD2, LAMP1, PSMD9, HPD, MGAT4B, PISD, ZBTB4, HESX1,
ADAT2, GFRA3, AFF1, PBXIP1, APPL2, CD1A, RFESD, PRKCH, GPR137, C17orf58, PDXDC1, UBE2S, H4C11, MMP24, LRRC70, ZNF248, PRKDC, MCM4, NEIL2, STAB1, RER1, MORN1, KRTAP16-1, FGR, ZZZ3,
ABHD16A, CLEC4M, PLEKHG1, SLC25A26, RASSF1, MCUR1, TLCD4, RNF138, PRKCI, FGD4, GBA1, PEX3, MTHFR, HDAC9, LTBP3, GRAMD1C, EIF5, PPP1R12B, ASL, LEPROTL1, FAM110A, LAT, SLC7A8, PLEKHG6, SPATC1L,
SRCAP, LOC730183, ZNF143, SLA, PFKM, DLX1, NPAS4, LIN54, SLC9B2, CTTN, FARSB, CCDC15, ZNF18, MYO1G, RAB10, CYCS, BTBD1, NINJ2, TNFRSF4, SRSF2, MFSD11, PCYT1B, TUBA1C, ABCB10, ARAF
